Organism: Rattus norvegicus
Source: Rat Genome Database, Mammalian Phenotype annotations

Genes whose perturbation gives this phenotype (2):
- Angptl8 (angiopoietin-like 8): PMID:30042156
- Dpp4 (dipeptidylpeptidase 4): PMID:19327106

Phenotype: decreased susceptibility to diet-induced obesity
less likely to become excessively overweight or to increase fat in the subcutaneous connective tissue as a result of consuming a diet geared to increase body fat
Identifier: MP:0005659
Synonyms: increased resistance to diet-induced obesity
Parent terms: is a increased energy expenditure; is a decreased susceptibility to weight gain
